Organism: Bos taurus
Source: Gene Ontology annotations
Aspect: biological process
Evidence codes: IEA electronic annotation; ISS sequence or structural similarity

Genes annotated directly (1):
- VWF (von Willebrand factor): involved in, IEA; ISS

Further genes annotated to more specific terms (64):
F2RL2, ITPR3, ANGPTL3, F11, THBS1, F13A1, GP9, PPIA, TYRO3, FN1, GP1BA, P2RY1, APOH, F3, PROZ, PF4, FGG, F2RL3, GATA1, F2, F2R, FGL1, TUBB1, F12, CD40LG,
ADRA2C, TFPI2, FBLN1, F10, GP5, F8, UBASH3B, FGB, PROC, HGFAC, ITGB3, F7, PLEK, STXBP3, ANGPTL6, ANGPTL2, ANGPTL7, ANGPT1, BLOC1S3, F5, SLC6A4, TREML1, HRG, SERPINA10, F9,
ADRA2A, ANGPTL1, SERPIND1, E1B863, ADRA2B, ANGPTL4, ENTPD1, FGA, F2RL1, P2RY12, FERMT3, ANGPT2, ANGPT4, VKORC1

GO term: hemostasis
The stopping of bleeding (loss of body fluid) or the arrest of the circulation to an organ or part.
Identifier: GO:0007599
Parent terms: is a regulation of body fluid levels
Child terms with annotated genes: blood coagulation (65)
